Organism: Drosophila melanogaster
Source: Alliance of Genome Resources disease annotations
Evidence codes: IEA electronic annotation

Associated genes (4):
- Pex1 (Peroxin 1): implicated via orthology, IEA based on PEX1 (Sce)
- Pex5 (Peroxin 5): implicated, CEA (P{TRiP.HMC04009}unspecified) PMID:35235794; CEA (P{GD14972}unspecified) PMID:35235794; CEA (P{GD14972}unspecified) PMID:30188767
- Pex6 (Peroxin 6): implicated via orthology, IEA based on PEX6 (Sce)
- Rho1 (Rho1): implicated, CEA (P{UAS-Rho1.N19}unspecified) PMID:35235794

Further genes annotated to more specific terms (14):
- Abcd3 (ATP binding cassette subfamily D member 3)
- CG17597 (uncharacterized protein)
- ftz-f1 (ftz transcription factor 1)
- Pex10 (Peroxin 10)
- Pex11ab (Peroxin 11a/b)
- Pex12 (Peroxin 12)
- Pex13 (Peroxin 13)
- Pex14 (Peroxin 14)
- Pex16 (Peroxin 16)
- Pex19 (Peroxin 19)
- Pex2 (Peroxin 2)
- Pex3 (Peroxin 3)
- Pex7 (Peroxin 7)
- ScpX (Sterol carrier protein X-related thiolase)

Disease: peroxisomal biogenesis disorder
A peroxisomal biogenesis disorder that has material basis in defects in PEX genes.
Identifier: DOID:0080377
Synonyms: peroxisome biogenesis disorders
Parent terms: is a peroxisomal disease
Child terms with annotated genes: peroxisome biogenesis disorder 2A (1); peroxisome biogenesis disorder 3A (1); peroxisome biogenesis disorder 4A (1); peroxisome biogenesis disorder 5A (1); peroxisome biogenesis disorder 6A (1); peroxisome biogenesis disorder 8A (1); peroxisome biogenesis disorder 10A (1); peroxisome biogenesis disorder 11A (1); peroxisome biogenesis disorder 12A (1); peroxisome biogenesis disorder 13A (1); peroxisome biogenesis disorder 2B (1); Heimler syndrome 1 (1); Heimler syndrome 2 (1); peroxisome biogenesis disorder 1B (1); peroxisome biogenesis disorder 3B (1); peroxisome biogenesis disorder 4B (1); peroxisome biogenesis disorder 5B (1); peroxisome biogenesis disorder 6B (1); peroxisome biogenesis disorder 8B (1); peroxisome biogenesis disorder 9B (1); peroxisome biogenesis disorder 11B (1); peroxisome biogenesis disorder 10B (1); Peroxisome Biogenesis Disorder, Complementation Group 14 (1); Zellweger syndrome (16)
